GO term: phosphatidic acid metabolic process
Species: Rattus norvegicus
Database: Gene Ontology annotations
Description: The chemical reactions and pathways involving phosphatidic acid, any derivative of glycerol phosphate in which both the remaining hydroxyl groups of the glycerol moiety are esterified with fatty acids.
Identifier: GO:0046473
Synonyms: phosphatidic acid metabolism
Parent terms: is a glycerophospholipid metabolic process
Child terms with annotated genes: phosphatidic acid biosynthetic process (22)
Aspect: biological process
Evidence codes: IDA direct assay; IEA electronic annotation; ISO sequence orthology; ISS sequence or structural similarity

Genes annotated directly (8):
- Dgkb (diacylglycerol kinase, beta): involved in, IDA PMID:23949095
- Dgkh (diacylglycerol kinase, eta): involved in, IEA; ISO
- Lipc (lipase C, hepatic type): involved in, IDA PMID:2223857
- Lpin1 (lipin 1): involved in, ISO
- Pla2g10 (phospholipase A2, group X): involved in, ISS; ISO
- Pla2g2a (phospholipase A2 group IIA): involved in, IEA; ISO
- Pla2g3 (phospholipase A2, group III): involved in, IEA; ISO
- Pla2g6 (phospholipase A2 group VI): involved in, ISS

Further genes annotated to more specific terms (20):
- Abhd5 (abhydrolase domain containing 5, lysophosphatidic acid acyltransferase)
- Abhd8 (abhydrolase domain containing 8)
- Agpat1 (1-acylglycerol-3-phosphate O-acyltransferase 1)
- Agpat2 (1-acylglycerol-3-phosphate O-acyltransferase 2)
- Dgka (diacylglycerol kinase, alpha)
- Dgkd (diacylglycerol kinase, delta)
- Dgke (diacylglycerol kinase epsilon)
- Dgkg (diacylglycerol kinase, gamma)
- Dgki (diacylglycerol kinase, iota)
- Dgkk (diacylglycerol kinase kappa)
- Dgkq (diacylglycerol kinase, theta)
- Dgkz (diacylglycerol kinase zeta)
- Gpam (glycerol-3-phosphate acyltransferase, mitochondrial)
- Gpat2 (glycerol-3-phosphate acyltransferase 2, mitochondrial)
- Liph (lipase H)
- Lipi (lipase I)
- Pld1 (phospholipase D1)
- Pld2 (phospholipase D2)
- Pnpla3 (patatin like domain 3, 1-acylglycerol-3-phosphate O-acyltransferase)
- Sh3glb1 (SH3 domain -containing GRB2-like endophilin B1)
